microRNA set: RP11-66B24.4
Species: Homo sapiens
Database: miEAA, NPInter mature

microRNAs (1):
hsa-miR-106a-3p
